Disease: severe congenital neutropenia 13
Species: Rattus norvegicus
Database: Rat Genome Database disease ontology annotations
Description: A severe congenital neutropenia that is characterized by early-childhood onset of recurrent oral, skin, and respiratory infections associated with peripheral neutropenia that has material basis in homozygous or compound heterozygous mutation in the CXCR2 gene on chromosome 2q35.
Identifier: DOID:0060973
Synonyms: CXCR2-RELATED CONDITION; SCN13; warts, hypogammaglobulinemia, infections, and myelokathexis syndrome 2; WHIMS2; WHIM syndrome 2
Parent terms: is a severe congenital neutropenia; is a autosomal recessive disease
Evidence codes: ISO sequence orthology

Genes annotated directly (1):
- Cxcr2 (C-X-C motif chemokine receptor 2): ISO from OMIM; ISO from ClinVar PMID:24777453
